# ZNF92 (zinc finger protein 92)

Organism: Homo sapiens
Source: ChEA3 tissue library, fibroblast
Content: genes co-expressed with the factor in samples of this tissue

Co-expressed genes (300):
FAM169A, CXADR, TC2N, RP11-255H23.2, WNK3, LIN28B, CECR2, FHIP1A, TET1, LIN28A, IGF2BP1, SINHCAF, USP44, RP5-862P8.2, L1TD1, P2RY1, TRIM71, KLHL23, ZNF678, STK26, ZNF525, ESRP1, GRID2, SALL2, JARID2,
JMJD1C, BEND4, DCP2, PRKCQ, BNIP3P9, SALL4, GCNT2, CCDC88C, AIF1L, ZNF107, CRIP3, VWDE, TRIM24, STRBP, ZFP42, KDM6A, PIM2, CD24, F11R, ZNF121, ADGRV1, G3BP1, RESF1, SET, IQGAP2,
TTC9, HOOK1, CRIPTO, PROKR1, SEPHS1, POLR3G, CAMKV, TUNAR, USP9X, JADE1, MYCN, SORL1, ZNF732, GABRB3, G3BP2, MED12L, NUDT10, CHD7, MDN1, NPM1, PDE7A, LCK, MSANTD3-TMEFF1, TUBB2B, KDF1,
MAL2, ACVR2B, EPB41L4B, RIMS4, FNBP1L, BLM, MAP7, PLA2G3, AFDN, NLN, NANOG, HSPD1, SEMA6A, IGF2BP3, HMGCR, DGKK, PPP1CC, ARL5B, SMARCA5, VASH2, KLKB1, CBX2, NUP205, PSIP1, GRK3,
SLC25A13, RCC2, N4BP3, NKAIN1, N4BP2, ANAPC1, AASS, ZNF730, NR6A1, TAF4B, WDHD1, GLDC, SNRPN, DENND1C, KDM1A, HMGB3, POU2F1, HSP90AB1, DNA2, TERF1, TMEM125, PRKX, KIF21B, HTR7, IL17RD,
PROM1, TEX15, KNTC1, PPP1R16B, PHC1, CHML, VRTN, FZD3, FGFR2, LRBA, CGNL1, ZNF93, ADD2, AZIN1, JPH1, RBM27, RP11-313J2.1, PPAT, AP1M2, AQP4, GRIP1, DUSP16, ZNF204P, KCNG3, PAWR,
SP4, PROK2, CCND2, SLC7A3, LRATD2, CBLC, SCG3, RP11-554D14.2, PALD1, CYYR1, CHST4, COBL, HELLS, EPHA1, XRCC5, LRRN1, KLHDC7A, ZNF695, MTRNR2L11, ZNF462, ALMS1, CNMD, TICRR, GPRIN2, CORO2A,
PANK3, ENTREP1, IGSF21, SMARCC1, RIMS3, PAICS, NLGN4X, ARFGEF3, TDRP, NUP155, AGTPBP1, KCNK5, WSCD1, NASP, ARHGAP19, PLS1, GULP1, NFE2L3, SYT6, RASL11B, CACNA1B, DSG2, PHF21B, ATF7IP, KLHL4,
UGP2, EPCAM, AGPAT5, ZDHHC22, DNMT3B, DEPDC1B, PRIM1, FUBP1, PPM1B, TMEM151B, BUB1B, RBM47, FGFBP3, ZNF43, CTD-2561J22.2, GLS2, SYNE2, GINS1, SLC16A1, PHLPP1, CCNB1IP1, FGF19, PRSS45P, CEBPZ, HTR2C,
EPB41, CCNJ, GRB7, NKX1-2, ZNF398, ANOS1, CSE1L, TAFA4, GABRA5, ORC1, PTBP3, FHDC1, ZNF146, PREX2, HAUS6, RCOR2, KDR, RAB19, PLCH1, CUX2, TENT5B, HDAC2, NAP1L3, PAK1, LIG3,
CNOT1, RPRD1A, KIRREL2, RTKN2, H2BC14, RIF1, KBTBD8, PPM1E, LDHB, CALB1, PROKR2, CRMP1, PNMA3, DHX15, TXLNG, HSD17B4, ANKRD18CP, UNC13A, LRRC8B, SRPK1, CDS1, MBTD1, RBM12, BNIP3P22, PKIB,
RAB11FIP4, NELL2, GABRQ, MSH2, PIK3C2A, PPM1H, RPL39L, CDCA7L, ARID3B, PTPRZ1, SELENOI, XPO1, CDCA7, RP11-15H20.8, PCDHA11, KCNQ2, BUB1, TFAM, NSUN7, USP28, DTL, ZBTB39, H1-3, RPS6KA1, NUP107
